microRNA set: LRRC4B
Species: Homo sapiens
Database: miEAA, miRTarBase mature

microRNAs (4):
- hsa-miR-211-3p
- hsa-miR-4468
- hsa-miR-6081
- hsa-miR-6850-3p
